Organism: Macaca mulatta
Source: Gene Ontology annotations
Aspect: biological process
Evidence codes: IEA electronic annotation

Genes annotated directly: involved in, IEA (5):
- CMPK1 (cytidine/uridine monophosphate kinase 1)
- CTPS1 (CTP synthase 1)
- CTPS2 (CTP synthase 2)
- SLC4A7 (solute carrier family 4 member 7)
- UMPS (uridine monophosphate synthetase)

Further genes annotated to more specific terms (29):
A0A5F7ZE21, A0A5F7ZFW5, AK9, CAD, CDA, CDADC1, CMPK2, DCTD, DECR2, DHODH, DTYMK, DUT, HP, NME1, NME2, NME3, NME4, NME5, NME6, NME7, NME9, RRM1, SHMT1, TK1, TYMS,
UCK1, UCK2, UCKL1, UPP1

GO term: pyrimidine nucleotide biosynthetic process
The chemical reactions and pathways resulting in the formation of a pyrimidine nucleotide, a compound consisting of nucleoside (a pyrimidine base linked to a deoxyribose or ribose sugar) esterified with a phosphate group at either the 3' or 5'-hydroxyl group of the sugar.
Identifier: GO:0006221
Synonyms: pyrimidine nucleotide anabolism; pyrimidine nucleotide biosynthesis; pyrimidine nucleotide formation; pyrimidine nucleotide synthesis
Parent terms: is a pyrimidine nucleotide metabolic process; is a nucleotide biosynthetic process; is a pyrimidine-containing compound biosynthetic process
Child terms with annotated genes: pyrimidine ribonucleotide biosynthetic process (22); pyrimidine deoxyribonucleotide biosynthetic process (11); pyrimidine nucleotide salvage (7)
